microRNA set: H2AFZ
Species: Homo sapiens
Database: miEAA, NPInter mature

microRNAs (53):
- hsa-miR-4307
- hsa-miR-4458
- hsa-miR-6504-3p
- hsa-miR-1289
- hsa-miR-501-3p
- hsa-miR-410-3p
- hsa-miR-1200
- hsa-miR-2115-3p
- hsa-miR-495-3p
- hsa-miR-1306-3p
- hsa-miR-200a-3p
- hsa-miR-27b-3p
- hsa-miR-6884-5p
- hsa-miR-4282
- hsa-miR-122-3p
- hsa-miR-424-5p
- hsa-miR-223-3p
- hsa-miR-497-3p
- hsa-miR-134-5p
- hsa-miR-4324
- hsa-miR-5688
- hsa-miR-147a
- hsa-miR-215-5p
- hsa-miR-485-3p
- hsa-miR-493-5p
- hsa-miR-888-3p
- hsa-miR-619-3p
- hsa-miR-217-5p
- hsa-miR-433-3p
- hsa-miR-16-1-3p
- hsa-miR-581
- hsa-miR-3145-3p
- hsa-miR-496
- hsa-miR-503-3p
- hsa-miR-195-3p
- hsa-miR-141-3p
- hsa-miR-1910-5p
- hsa-miR-511-5p
- hsa-miR-3182
- hsa-miR-455-3p
- hsa-miR-335-3p
- hsa-miR-181a-2-3p
- hsa-miR-548p
- hsa-miR-15b-5p
- hsa-miR-6835-3p
- hsa-miR-599
- hsa-miR-532-3p
- hsa-miR-4500
- hsa-miR-192-3p
- hsa-miR-27a-3p
- hsa-miR-665
- hsa-miR-135b-5p
- hsa-miR-513a-3p
